Disease: Diamond-Blackfan anemia 4
Species: Homo sapiens
Database: Rat Genome Database disease ontology annotations
Description: A Diamond-Blackfan anemia that has material basis in heterozygous mutation in the RPS17 gene on chromosome 15q25.2.
Identifier: DOID:0111890
Synonyms: DBA4; RPS17-related Diamond-Blackfan anemia
Parent terms: is a autosomal dominant disease; is a Diamond-Blackfan anemia
Evidence codes: EXP inferred from experiment; IAGP association of genotype and phenotype

Genes annotated directly (1):
- RPS17 (ribosomal protein S17): EXP from CTD; IAGP from ClinVar; IAGP from OMIM; 2 more
